Organism: Mus musculus
Source: miEAA, NPInter mature

microRNAs (1):
mmu-miR-5129-3p

microRNA set: NONMMUG017041
